# arachidonate 5-lipoxygenase activity (GO:0004051)

Organism: Homo sapiens
Source: miEAA, GO Annotations indirect mature

microRNAs (2):
hsa-miR-125b-5p, hsa-miR-19a-3p
